Organism: Mus musculus
Source: Enrichr library MGI Mammalian Phenotype Level 4 2024
Set type: genes associated with a phenotype
Resource: http://www.informatics.jax.org/

Genes (18):
Actn2, Arid2, Bmp10, Casz1, Chd7, Fam120b, Fendrr, Foxm1, Gata4, Gng5, Hspb7, Myh10, Ncoa6, Smarcd3, Sptbn1, Srsf5, Txnrd2, Ywhae

Gene list: Decreased Fetal Cardiomyocyte Proliferation MP:0011395
